Organism: Mus musculus
Source: Mouse Genome Informatics, Mammalian Phenotype annotations of single-gene genotypes

Genes whose perturbation gives this phenotype (16):
- Abca1 (ATP-binding cassette, sub-family A member 1): Abca1<tm1Wpfl>/Abca1<tm1Wpfl> PMID:11266384
- Abcb4 (ATP-binding cassette, sub-family B member 4): Abcb4<tm1Bor>/Abcb4<tm1Bor> PMID:11368757
- Cd36 (CD36 molecule): Cd36<tm1Mfe>/Cd36<tm1Mfe> PMID:17507371
- Cyp27a1 (cytochrome P450, family 27, subfamily a, polypeptide 1): Cyp27a1<tm1Elt>/Cyp27a1<tm1Elt> PMID:11001949
- Cyp2a12 (cytochrome P450, family 2, subfamily a, polypeptide 12): Cyp2a12<em1Utr>/Cyp2a12<em1Utr> PMID:31645370
- Cyp2c70 (cytochrome P450, family 2, subfamily c, polypeptide 70): Cyp2c70<em1Utr>/Cyp2c70<em1Utr> PMID:31645370
- Cyp7a1 (cytochrome P450, family 7, subfamily a, polypeptide 1): Cyp7a1<tm1Rus>/Cyp7a1<tm1Rus> PMID:11368757
- Cyp8b1 (cytochrome P450, family 8, subfamily b, polypeptide 1): Cyp8b1<tm1Rus>/Cyp8b1<tm1Rus> PMID:12393855
- Hsd3b7 (hydroxy-delta-5-steroid dehydrogenase, 3 beta- and steroid delta-isomerase 7): Hsd3b7<tm1Rus>/Hsd3b7<tm1Rus> PMID:17601774
- Lima1 (LIM domain and actin binding 1): Lima1<tm1.1Blsg>/Lima1<tm1.1Blsg> PMID:29880681; Lima1<tm1.1Blsg>/Lima1<+> PMID:29880681
- Muc1 (mucin 1, transmembrane): Muc1<tm1Gend>/Muc1<tm1Gend> PMID:15075252
- Npc1l1 (NPC1 like intracellular cholesterol transporter 1): Npc1l1<tm1Swa>/Npc1l1<tm1Swa> PMID:14976318; Npc1l1<tm1Yaio>/Npc1l1<tm1Yaio> PMID:15671032; Npc1l1<tm1a(EUCOMM)Hmgu>/Npc1l1<tm1a(EUCOMM)Hmgu> PMID:29880681
- Pnlip (pancreatic lipase): Pnlip<tm1Dyh>/Pnlip<tm1Dyh> PMID:12915407; Pnlip<tm1Dyh>/Pnlip<tm1Dyh> PMID:17604277
- Slc10a2 (solute carrier family 10, member 2): Slc10a2<tm1Pda>/Slc10a2<tm1Pda> PMID:12819193
- Soat2 (sterol O-acyltransferase 2): Soat2<tm1Far>/Soat2<tm1Far> PMID:11100118
- Tm6sf2 (transmembrane 6 superfamily member 2): Tm6sf2<tm1a(KOMP)Wtsi>/Tm6sf2<tm1a(KOMP)Wtsi> PMID:27013658

Phenotype: decreased intestinal cholesterol absorption
reduced ability of the body to take up cholesterol into the blood by absorption from the small intestine
Identifier: MP:0002647
Synonyms: reduced intestinal cholesterol absorption
Parent terms: is a abnormal intestinal cholesterol absorption
